Therapeutic Target Database, clinical trial target

Drugs by highest clinical status
Phase 2: SR-2640 (modulator); Ontazolast (modulator); PIRODOMAST (modulator)
Phase 1: WF-11605 (modulator)
Discontinued in Phase 2: SK&F-S-106203 (modulator); FK-664 (modulator)
Discontinued in Phase 1: SMP-028 (modulator); NZ-107 (modulator); ABT-080 (modulator); BAY-Y-1015 (modulator)
Terminated: Tipredane (modulator); ICI-198615 (modulator)
Investigative: MAR--99 (modulator)

Synonyms: Human leukotriene receptor
Target: Leukotriene receptor (LTR)
